PCNA complex
Danio rerio, Gene Ontology annotations

A protein complex composed of three identical PCNA monomers, each comprising two similar domains, which are joined in a head-to-tail arrangement to form a homotrimer. Forms a ring-like structure in solution, with a central hole sufficiently large to accommodate the double helix of DNA. Originally characterized as a DNA sliding clamp for replicative DNA polymerases and as an essential component of the replisome, and has also been shown to be involved in other processes including Okazaki fragment processing, DNA repair, translesion DNA synthesis, DNA methylation, chromatin remodeling and cell cycle regulation.

Identifier: GO:0043626
Synonyms: PCNA homotrimer; proliferating cell nuclear antigen complex
Parent terms: is a DNA polymerase processivity factor complex; is a nuclear protein-containing complex
Aspect: cellular component
Evidence codes: IBA biological aspect of ancestor

Genes annotated directly (1):
- pcna (proliferating cell nuclear antigen): part of, IBA
